GO term: export from the mitochondrion
Species: Rattus norvegicus
Database: Gene Ontology annotations
Description: The directed movement of substances from the mitochondrion to the cytosol.
Identifier: GO:0170037
Parent terms: is a mitochondrial transmembrane transport
Aspect: biological process
Evidence codes: ISO sequence orthology

Genes annotated directly (1):
- Abcb10 (ATP binding cassette subfamily B member 10): involved in, ISO
